Mouse Motor Cortex-cluster-Opalin+ Oligodendrocyte 4
Mus musculus, Enrichr library Azimuth 2023

Set type: marker genes of a cell type
Resource: https://azimuth.hubmapconsortium.org/

Genes (9):
- Cxcl12 (C-X-C motif chemokine ligand 12)
- Mbp (myelin basic protein)
- Mobp (myelin-associated oligodendrocytic basic protein)
- Opalin (oligodendrocytic myelin paranodal and inner loop protein)
- Pdzrn3 (PDZ domain containing RING finger 3)
- Plp1 (proteolipid protein (myelin) 1)
- Prr5l (proline rich 5 like)
- St18 (suppression of tumorigenicity 18)
- Thbs3 (thrombospondin 3)
